Organism: Rattus norvegicus
Source: Rat Genome Database disease ontology annotations
Evidence codes: ISO sequence orthology; ISS sequence or structural similarity

Genes annotated directly (1):
- Prickle1 (prickle planar cell polarity protein 1): ISO from CTD; ISO from OMIM; ISO from ClinVar PMID:17576681; 1 more

Disease: progressive myoclonus epilepsy 1B
An Unverricht-Lundborg syndrome that has material basis in homozygous or compound heterozygous mutation in the PRICKLE1 gene on chromosome 12q12.
Identifier: DOID:0111448
Synonyms: Epilepsy, progressive myoclonic 1B; EPM1B; Pme with Ataxia; PRICKLE1-RELATED CONDITION; PRICKLE1-related progressive myoclonic epilepsy with ataxia; PRICKLE1-related progressive myoclonus epilepsy with ataxia
Parent terms: is a autosomal recessive disease; is a Unverricht-Lundborg syndrome; is a Ataxia
